Organism: Mus musculus
Source: MSigDB 2026.2.Mm, GO biological process

Members (60):
- Adam17 (a disintegrin and metallopeptidase domain 17)
- Adat2 (adenosine deaminase, tRNA-specific 2)
- Adgrg1 (adhesion G protein-coupled receptor G1)
- Arhgap32 (Rho GTPase activating protein 32)
- Arhgef2 (Rho/Rac guanine nucleotide exchange factor 2)
- Camk2a (calcium/calmodulin-dependent protein kinase II alpha)
- Camk2b (calcium/calmodulin-dependent protein kinase II, beta)
- Cdh1 (cadherin 1)
- Col3a1 (collagen, type III, alpha 1)
- Ctnna2 (catenin alpha 2)
- Cul5 (cullin 5)
- Dab2ip (disabled 2 interacting protein)
- Erbb4 (erb-b2 receptor tyrosine kinase 4)
- Fbxo31 (F-box protein 31)
- Flna (filamin, alpha)
- Flrt2 (fibronectin leucine rich transmembrane protein 2)
- Gnrh1 (gonadotropin releasing hormone 1)
- Gpr161 (G protein-coupled receptor 161)
- Gpr173 (G-protein coupled receptor 173)
- Gsk3b (glycogen synthase kinase 3 beta)
- Igsf10 (immunoglobulin superfamily, member 10)
- Il1r1 (interleukin 1 receptor, type I)
- Kif20b (kinesin family member 20B)
- Kif26a (kinesin family member 26A)
- Lrig2 (leucine-rich repeats and immunoglobulin-like domains 2)
- Mapk8 (mitogen-activated protein kinase 8)
- Mapk8ip3 (mitogen-activated protein kinase 8 interacting protein 3)
- Mdk (midkine)
- Nexmif (neurite extension and migration factor)
- Nipbl (NIPBL cohesin loading factor)
- Nkx6-1 (NK6 homeobox 1)
- Nrg1 (neuregulin 1)
- Nrg3 (neuregulin 3)
- Nsmf (NMDA receptor synaptonuclear signaling and neuronal migration factor)
- Ntng1 (netrin G1)
- Ntng2 (netrin G2)
- Pax6 (paired box 6)
- Phactr1 (phosphatase and actin regulator 1)
- Plaa (phospholipase A2, activating protein)
- Plxnb2 (plexin B2)
- Ptprz1 (protein tyrosine phosphatase receptor type Z, polypeptide 1)
- Rapgef2 (Rap guanine nucleotide exchange factor (GEF) 2)
- Reln (reelin)
- Rnf7 (ring finger protein 7)
- Scrt1 (scratch family zinc finger 1)
- Scrt2 (scratch family zinc finger 2)
- Sema3a (sema domain, immunoglobulin domain (Ig), short basic domain, secreted, (semaphorin) 3A)
- Sema6a (sema domain, transmembrane domain (TM), and cytoplasmic domain, (semaphorin) 6A)
- Shtn1 (shootin 1)
- Sox14 (SRY (sex determining region Y)-box 14)
- Srgap2 (SLIT-ROBO Rho GTPase activating protein 2)
- Stat3 (signal transducer and activator of transcription 3)
- Tbc1d24 (TBC1 domain family, member 24)
- Tnn (tenascin N)
- Ulk4 (unc-51-like kinase 4)
- Unc5d (unc-5 netrin receptor D)
- Vrk1 (vaccinia related kinase 1)
- Wdr62 (WD repeat domain 62)
- Zfp609 (zinc finger protein 609)
- Zswim6 (zinc finger SWIM-type containing 6)

Gene set: GOBP_REGULATION_OF_NEURON_MIGRATION
regulation of neuron migration
Exact source: GO:2001222
